Organism: Homo sapiens
Source: Harmonizome dataset HMDB Metabolites of Enzymes
Set type: metabolite
Association: protein-metabolite associations by manual literature curation
Measurement: association by literature curation

Genes (80):
PLTP, PITPNC1, ATP10D, PIGY, PLSCR2, ATP11B, PLCH2, PLSCR1, PIGO, PLCB3, PIP4P1, PLCXD3, TPTE2, PIK3CG, PLSCR3, PITPNM1, PIGH, PLCXD1, PLCG2, ATP8A1, PITPNM3, PIK3CD, PLA1A, PLCB1, ATP8B1,
PLCE1, INPP5D, ATP11C, PLCG1, ATP11A, ACAP1, PIK3C3, PIGQ, PLCD3, PITPNM2, PIGN, PIGM, PISD, PITPNB, ATP10B, ATP8B4, CAVIN2, PLCXD2, PIK3CA, PLSCR5, ATP10A, PTDSS2, ASAP1, PIP4P2, ATP8B2,
ATP8A2, PIK3CB, PLCB4, PLCH1, PLCD1, PIGS, PIGL, PLSCR4, PIGT, PIGF, PLCB2, PIGA, PIGU, PITPNA, PREX1, PLCD4, PLCZ1, PIGW, ATP9A, PIGV, ATP8B3, PTEN, PIGC, PIGB, PTDSS1,
PIGZ, INPPL1, PLEKHA8, PIGX, PIGG

Gene set: PI(20:2(11Z,14Z)/20:2(11Z,14Z))
Link: http://www.hmdb.ca/metabolites/HMDB09878
